Organism: Mus musculus (genes given as human orthologs)
Source: Harmonizome dataset ChEA Transcription Factor Binding Site Profiles
Set type: transcription factor binding site profile
Association: gene-transcription factor binding site profile associations from low-throughput or high-throughput transcription factor functional studies
Measurement: association by data aggregation

Genes (347):
A4GALT, AANAT, AASDHPPT, ABCA3, ACTR2, ADAD2, ADAM24P, ADGRE5, AFF1, AKTIP, ALOX5AP, ANG, ANKS1B, ANXA10, ANXA4, APBB1IP, APOB, ARHGAP24, ARHGAP27, ARHGAP5, ARHGEF10L, ARK2N, ASIC2, ASL, ATCAY,
ATF7IP2, B3GLCT, BCL9, BEGAIN, BSN, BST2, C17orf100, C1orf21, C1QA, C4B, CACNG3, CAMTA1, CASQ2, CBFA2T2, CCDC124, CCDC57, CCND1, CCR7, CD37, CD8A, CDH3, CDH4, CDH8, CDK12, CDKN2C,
CDT1, CELF4, CELSR3, CEP70, CFAP45, CHD9, CHGB, CHP1, CITED2, CLCA4, CLEC10A, CLGN, CLIP2, CNEP1R1, CNGA3, COL18A1, COX6C, CRHR1, CRLF2, CRY1, CSRNP1, CTIF, CYB5R4, CYLD, CYP4V2,
CYTH1, D2HGDH, DCLK2, DGKH, DIDO1, DLGAP2, DNAH8, DNAJB6, DNAJC12, DNMBP, DPEP3, DRD3, DST, DYM, EDN1, EEA1, EHD4, ENDOG, ENDOV, ESD, EZR, FADS1, FAM13C, FBLL1, FBLN1,
FBXL16, FBXO28, FBXO46, FCGR1A, FCHO1, FGF9, FIGLA, FITM2, FOXD3, FOXI3, FOXK1, FRK, FXN, GALR1, GARNL3, GDF15, GET1, GGNBP1, GLT1D1, GOT1, GRHL3, GRHPR, GRIN2A, GSTT2, GTF3C6,
GTPBP3, HAS3, HIC1, HMGB1, HOMER3, HSP90AA1, HSPB8, HYCC2, ICA1L, IER2, IFT27, IGF2BP2, IGSF21, IL12RB1, ISOC2, ITPK1, ITPR3, ITSN2, JARID2, KAT6A, KCNH2, KCNJ6, KCNN1, KCTD15, KIF13B,
KLF12, KLHL3, KSR2, L1CAM, LCOR, LDHB, LENEP, LMX1B, LYPD5, MACROH2A2, MAPK8IP2, MB21D2, MC2R, MCMBP, MFAP2, MICOS10, MIR23A, MLLT6, MMS22L, MON1A, MTDH, MYCN, MYL2, MYO1A, NAV2,
NCAN, NCOA3, NCS1, NDUFB7, NDUFS4, NECAP1, NEUROD2, NFAM1, NID2, NKX2-5, NOS1, NPY1R, NR1D2, NSD1, NSL1, NSUN3, NUFIP1, OTUD7B, P3H4, PABPC1, PADI1, PADI3, PARP1, PCBP1, PDE4A,
PDE4DIP, PDE8A, PDE9A, PECR, PGPEP1, PHF21B, PHOSPHO2, PIK3C3, PLA2G4C, PLD1, PMP22, PNPLA1, POLE, POLR1HASP, POLRMT, POM121L12, POU3F1, POU4F1, POU5F1, PPCDC, PPM1B, PPP1CC, PRG4, PRRC2B, PRSS3,
PSMB2, PSMD7, PSME4, PTPN11, QRFP, RAB11A, RAB11FIP3, RAB12, RAB3GAP2, RBPJ, RCC2, RGMA, RIGI, RNF168, RNF44, RNMT, RNU11, RPS19, RPS24, RRAGD, RRN3, RRS1, RUNX3, RUSC2, SALL1,
SAXO6, SCAMP1, SCUBE1, SDK2, SEMA3E, SEMA5B, SERPINB6, SERTAD4, SGO2, SGTA, SH3PXD2B, SH3RF1, SHFL, SHQ1, SIDT1, SLC10A7, SLC17A9, SLC1A4, SLC25A3, SLC2A1, SLC31A2, SLC35C1, SLC35F3, SLC35G2, SLC5A5,
SLC7A1, SMAD6, SMARCD1, SMO, SNCB, SOX18, SPMIP8, SPOP, SPPL2C, SRC, SRRM3, STMN3, SUFU, SULF1, SULF2, SUMO3, SYNJ2BP, SYT1, TAS1R3, TCL1A, TDH, TERC, TESMIN, TEX14, TFAP4,
TGIF1, THRA, TIMP4, TLE3, TLR2, TMEM50B, TMPRSS13, TMPRSS6, TNFSF11, TNNT1, TNRC6B, TPD52, TRIM24, TRIO, TSPAN5, TTC29, TTC39B, TTC9B, UBAC2, UNC13A, UNC5A, UQCC6, USP28, USP7, VAMP3,
VANGL1, VIM, VRK1, VSTM2L, WAC, WWC1, XPA, ZBTB45, ZBTB6, ZDHHC1, ZDHHC11, ZFYVE27, ZIC5, ZNF326, ZNF335, ZNF442, ZNF443, ZNF608, ZNF616, ZNF648, ZNF689, ZNF706

Gene set: RCOR2-21632747-MESC-MOUSE
Study: PMID:21632747
